congenital leptin deficiency
Mus musculus, Alliance of Genome Resources disease annotations

A syndrome characterized by severe early-onset obesity, hyperphagia, hypogonadotropic hypogonadism, and neuroendocrine and metabolic dysfunction that has material basis in homozygous or compound heterozygous mutation in LEP on chromosome 7q32.1.

Identifier: DOID:0111334
Synonyms: LEPD; leptin deficiency; leptin deficiency or dysfunction; leptin dysfunction; nonsyndromic morbid obesity 1; obesity due to congenital leptin deficiency
Parent terms: is a autosomal recessive disease; is a physical disorder; is a morbid obesity; is a syndrome; is a inherited metabolic disorder
Evidence codes: IEA electronic annotation

Associated genes (1):
- Lep (leptin): implicated via orthology, IEA based on LEP (Hsa)
